Organism: Mus musculus
Source: miEAA, GO Annotations indirect mature

microRNAs (5):
mmu-miR-30e-5p, mmu-miR-124-3p, mmu-miR-7b-5p, mmu-miR-9-5p, mmu-miR-181a-5p

microRNA set: N-acetyllactosamine synthase activity (GO:0003945)
